Disease: hypospadias
Species: Homo sapiens
Database: GenCC gene-disease validity submissions
Identifier: MONDO:0005345

Genes (2):
- BMP7 (bone morphogenetic protein 7): limited (autosomal dominant, Ambry Genetics)
- HOXB6 (homeobox B6): limited (autosomal dominant, PanelApp Australia) PMID:17003840 PMID:22371315
